# pontocerebellar hypoplasia type 2F

Organism: Homo sapiens
Source: Rat Genome Database disease ontology annotations
Evidence codes: IAGP association of genotype and phenotype

A pontocerebellar hypoplasia type 2 characterized by progressive microcephaly and variable neurologic signs and symptoms that has material basis in homozygous or compound heterozygous mutation in the TSEN15 gene on chromosome 1q25.3.

Genes annotated directly (1):
- TSEN15 (tRNA splicing endonuclease subunit 15): IAGP from ClinVar; IAGP from OMIM; IAGP from ClinVar PMID:25558065; 1 more

Identifier: DOID:0112329
Synonyms: PCH2F
Parent terms: is a autosomal recessive disease; is a pontocerebellar hypoplasia type 2
